NCOA1 (nuclear receptor coactivator 1) (part 5 of 6)
Homo sapiens, GTRD 20.06

Method: at least one ChIP-seq meta-cluster of the factor in the promoter, -1000 to +100 bp from the transcription start site

Bound genes, continued:
AP001527.1, COBLL1, NRCAM, AIG1, ZFAT, GCC2-AS1, ELN, AP2S1, ENSG00000270252, P2RX6, ITGB1, GOLGA2, CRYBA2, ENSG00000280109, SULF2, LPL, ENSG00000198948, TG, ENSG00000272921, CEP57, CAMKMT, YWHAE, SIRT6, PFN1, GHET1,
NRAV, MIR4276, PLAAT5, DIS3L, UBTFL10, ENSG00000247844, ENSG00000260493, ENSG00000232979, ENSG00000260565, NCR3LG1, ENSG00000233264, TRIM2, ZNF274, NDUFC2, ZNF765, SACK1D, TRGV1, C2CD4A, PREX1, LINC01275, NUDCD2, TIMM22, AC023509.3, IL10RB, SUDS3,
THRA, CYB5R3, RPL27A, AC008700.1, ENSG00000177337, ENSG00000234680, AC008592.2, AL031600.2, EML3, DHRS2, DCAF7, TRIM67, CLEC2D, SLC25A11, DHX9, DOCK7-DT, RNASEH1-DT, LINC03052, SAT1, MT-CO2, ADGRL1, SNORD69, DCLK3, FAM241A, UGDH,
ENSG00000279320, ENSG00000249065, NPEPPS, AC005392.3, LMO7, DCAF8, TAMM41, MIR4500, SNAPC5, AC246785.3, GPR6, MSRB1, RN7SL314P, SMAD4, U2AF2, APH1A, TEX10, TBC1D5, ENSG00000262001, PPP1CB, EIF2B4, RGS5, LRRC27, RTTN, ENSG00000279703,
ABCB1, VDAC2, C5orf63, TEX22, NOS2P3, UBA5, IFT70A, LOC124900461, VAV2, RNF170, SIX1, DGCR6L, ZFP42, USF2, TTC21A, SCAF1, TRCR1, CACNB4, SMPDL3A, LOC124904154, MRPL35, KCNH5, DBF4B, LDLRAP1, AL592071.1,
WBP11, TFF3, EIPR1, RNU6-1, DLK2, BMI1, NHP2, ZNF460, HES1, C1orf216, MRPL54, SMIM10L2A, ENSG00000181227, BICD1, EAF2, ENSG00000230564, PI16, TMEM128, ENSG00000282278, MIR17HG, ENSG00000229017, ZKSCAN1, NXPE2, FGD5-AS1, FAM120A,
COA4, COQ4, IL17RD, AC023300.1, NBPF25P, ATP2B1-AS1, HES6, RRN3, PDE6A, LINC00113, SMIM10L2B, ENSG00000228432, SLC12A5-AS1, INPP5E, CA12, USP21, ENSG00000257433, ALDH3A1, FBXW2, GSDMA, SNAPC2, TAP1, AGFG1, MAP2K5, LOC105377543,
MPZ, MIR4531, DCUN1D2, KDM7A-DT, HSBP1L1, AL096701.3, OR5P2, ETNK2, ENSG00000279362, SSNA1, CHD3, LETMD1, IL15, AHCYP3, MIR451B, DACH1, AC006483.2, TALDO1, ENSG00000250938, SGTB, RN7SL868P, ENSG00000187172, MIRLET7IHG, ZNF74, AC016738.1,
PAAF1, ENSG00000130703, HNRNPD, CDKN2C, STK16, AP001437.1, ENSG00000217078, BAMBI, LINC00921, NCOA7, UTP20, ZNF250, ENSG00000254483, ZNF230-DT, CEP350, AC084819.1, STK26, MAD2L1, RNU1-125P, RN7SL141P, AL109811.4, ERV3-1, TTC19, PPP1R13B-DT, AC142472.1,
WDR90, CACNB3, KRT8P12, SRP68, COX14, NGDN, SPATS2, ENSG00000251489, AC110792.3, GDPD1, RPF2, AKAP3, ENSG00000213205, DHX37, CNR1, AC005972.3, METRN, ENSG00000187695, GBF1, CDCA2, KCNAB2, CISD1, AL158211.2, MAPKAPK5-AS1, ENSG00000216624,
CCNT2, MTND2P23, CDC42SE1, Z93930.3, AC113386.1, USPL1, ENSG00000267475, POLR3G, ZNF785, ENSG00000260521, FICD, SOD1P1, BORCS8, TRERF1, MIR31HG, MAPDA, LMTK2, HOXA3, LINC01332, ZNF569, RITA1, ENSG00000254860, FOXP4, TBC1D4, UGGT1,
SH3RF2, ENSG00000245694, EXT1, MARK2P4, VSTM5, SBNO1-AS1, PPP1R13B, MARS2, MEG3, PLEKHG3, ZFAND1, PPP1R35-AS1, HOXD3, MICA-AS1, KLHDC8A, CASD1, MAU2, TUBA4A, SH3GL1, TMEM210, CSMD3, ASPSCR1, BIRC2, MCUB, PIK3IP1,
ENSG00000271784, PDZK1IP1, PPP5D1P, ADGRG1, LRP3, RFC2, F2, EPHX4, ENSG00000215790, LPIN3, SEPTIN5, AL359878.1, SPATA21, SLC25A32, MIR548AW, BLOC1S5, ENSG00000229221, AP001020.2, C2CD5, SPPL2B, AL080276.2, CRIP2, PRR3, AC008277.1, ENSG00000254185,
AC135050.5, RNVU1-3, HLTF, UGT2A1, SMIM20, ENSG00000278842, GPR160, RNU6-1011P, LOC101928532, ENSG00000282995, THG1L, ENSG00000259433, VTN, ZNF41, HDGFL2, PRRC1, MOGS, AC025766.1, LINC01224, CTCFL, NIPSNAP1, SLC12A2-DT, C2CD2L, VPS50, PCYT1B,
RBM12B-DT, ERBB4, GPR78, ENSG00000279009, KCNJ4, GH1, BLNK, ENSG00000260213, SAP18, NPY1R, CEP44, ALOXE3, ENSG00000279380, SOAT1, HGFAC, AC009127.1, RN7SL521P, ACOT13, BRPF3, PMS2P3, TGILR, FBXO9, ENSG00000271380, ENSG00000215838, ASXL1,
ENSG00000253496, GPR37, MS4A14, PRSS27, DOK4, CYB561A3, ENSG00000227910, AC006458.1, USP30, SCRN3, PTER, ZNF692-DT, AC012368.1, AC026803.2, NRG2, AC012615.5, CTNNA2, LSAMP, CCDC91, PIWIL1, ENSG00000240216, NAA80, TSG101, TMEM260, MC2R,
SNRNP200, CENPN, PIERCE2, RAI1, EXOSC4, URM1, AP001893.3, UGT1A6, LGR6, FAM24B, FREM1, MIR6793, DNAJC7, PPP1R13L, SLC25A13, ENSG00000279605, CHST12, FLJ30679, SELENOV, MAN1B1-DT, SCN5A, FBXW9, LOC124900192, HEXB, ZSWIM4,
GLUD1P3, ENSG00000253377, NKAPP1, SEPTIN1, H4C3, RNF225, RNU6-1008P, RNU2-63P, SUPT4H1, IPO9, CRCP, LINC-PINT, EIF4A2, AKAP6, ALKBH5, IRAG1-AS1, ENSG00000248993, IL20RA, ENSG00000242849, LSP1, ENSG00000230146, VPS4A, SNRPGP8, RPS26, ENSG00000281126,
PERM1, TAP2, AC135782.3, RNU6-919P, PRR5-ARHGAP8, LOC124900329, CCNY, DMKN, PRR27, AC091133.1, PDXDC2P-NPIPB14P, RBPJL, ITPKA, TMEM11-DT, ARHGAP44, ZC3H8, SBNO2, TRIM3, C11orf24, RNU4-2, AC068675.1, GSR, ARAP2, H2BC6, CCDC6,
TULP4, LOC124900306, ENSG00000283224, LINC03100, KLHL24, RBM27-POU4F3, NCAM2, ZNF572, CCNQ, DNAJB1, ASB7, MIR4692, AC107463.1, DHRS7, ARG2, ABCB9, NECTIN4, NDST2, MTLN, ARRDC2, ABR, PSMD12, DDIT4L-AS1, SMPD1, RAET1E-AS1,
SKIC3, LINC01446, SDHD, PRM3, ANKRD13B, FLJ13224, SPTY2D1, POLR3A, CPQ, PLS3, DDX6, METAP1, FAM107B, NSUN2, ZBTB10, ENSG00000275437, IL6ST, ZBTB45, DENND2A, CHMP4B, MAPK15, TOGARAM1, TOLLIP-DT, POLG-DT, OLMALINC,
CACNA2D1, ZFAND3, TUB, USP2-AS1, ECHDC2, TEFM, CDNF, OR51T1, STOX2, FBXO24, ZSWIM3, AC026785.3, NAV2, STAG3L4, POLR2E, MT-TV, RNU6ATAC30P, SPNS1, PLPPR1, RRS1, RAB11A, PRH2, CSTF3, M6PR, THOC2,
ENSG00000251171, CYP27A1, RN7SL305P, SF3B1, PRKDC, AKAP11, AC068726.1, BCAN-AS2, ZNF771, CDA, CAST, RNA5SP324, CHCHD2, ACYP2, PLA2G4E-AS1, ENSG00000230612, LOC105371279, ATP2B1, PIK3C2A, CDC6, KIRREL3, ENSG00000276784, APAF1, ALG9, ENSG00000213069,
GTF2I, AC073896.4, ENSG00000251131, MIR3678, SRCAP, SLITRK6, MRPL13, AC093904.1, RNU6-466P, ACD, TSNAX-DT, ENSG00000259349, LRCH1, XRCC6P4, PET117, PSMD10, ENSG00000259788, RPL30P9, NCF4-AS1, COPG1, PSMA7, SNORD13, SARS2, LINC01985, SYNE4,
TTC14-DT, ICA1, RN7SL591P, GAK, ENSG00000233806, SLC6A4, TDP2, REEP6, AC114488.3, ENSG00000223782, STAMBPL1, MPHOSPH10P1, UCHL5, GNB5, ENSG00000139323, AC079305.1, RNA5SP96, BAIAP2-DT, ENSG00000250299, HOXA7, ENSG00000260762, ATP8A1, SOX6, NECTIN1, RPRD1B,
ENSG00000258674, RPL13P5, PCDHGB1, HCFC1, SLC16A9, ADIPOQ, ENSG00000248652, TRIM27, DARS1, WDFY2, SNORA10B, H2AC13, HDAC8, BARX2, ENSG00000240875, RPL36A, ENSG00000267986, TP53TG5, RNU6-1078P, MICA, ASL, ATPAF1, ZNF592, ZNF121, SYNE1,
SLC22A17, ENSG00000234350, ENSG00000237140, RDH13, HSP90AB1, H3P9, LMAN2L, CEBPA-DT, INSIG1, ENSG00000203761, SH3BP5L, RNASE9, AC063962.1, ACAA1, EPCIP, RPL34P11, ZNF718, AC027451.1, TYRO3, ZNF852, ENSG00000174840, ZNF644, MMRN2, ENSG00000259874, ENSG00000278013,
AC005841.1, AL513211.1, RAI14, LYPD8, AC025034.1, HAUS6, BEX4, H2BC5, HSPB1, ENSG00000263460, ENSG00000266202, MUC13, PLCB3, MAGI2, CABP1, SPIDR, STEEP1, BEST3, HMOX1, AC016027.1, ZBTB18, ITPR1-DT, IFT38, AC106870.1, YES1,
CTDSP1, ENSG00000253618, CCDC163, SSTR5, AC244093.3, LOC124903398, ENSG00000243479, ENSG00000256948, MAST4, DYRK2, ENSG00000229140, LOC105373496, USP16, ADGRA1, ENSG00000258989, ENSG00000279886, LTV1, RPL23AP34, TMEM184C, ENSG00000251537, THRAP3, LOC105372253, SOX30, TRG-AS1, HYOU1,
DNAAF10, RAB17-DT, NR1H2, TTC39B, ACVR1, AL138995.1, DDX10, RNU6-55P, BRSK1, ZNF652, NPAT, HELLS, LOC124900339, LOC124904695, PLEKHH2, CBLB, FYCO1, ZMYM2, CENPX, BLTP3B, CORO6, ATP5F1C, MREG, ZDHHC5, SRP72,
GSC, MIB2, DENR, RTN1, TMEM120B, ENSG00000280311, TMPOP2, LENG1, PGAM1, BRINP2, TYW5, ENSG00000226864, CLU, AC004839.2, AC010468.2, ENSG00000232624, ENSG00000196605, ADCY6, SNX18P27, AC009065.7, LRP5, PRDX2, RFXANK, PLEKHF2, LOC122526780,
RAVER2, MTMR14, SPMAP2, AC093072.1, IDH3A, ZNF25-DT, YTHDC2, ENSG00000168852, NEDD9, ENSG00000245552, NEK4, ZNF699, HMGB1, LOC105374593, ENSG00000230457, DDX50, RNU4-77P, NUMA1-AS1, MBTPS1, ENSG00000265798, TRAF5, IL17RC, RNA5SP75, OTUD1, CCDC117,
AC090607.4, LINC01495, MMP20, PCLAF, STX8, FYB2, SYMPK, ENSG00000225981, GRSF1, AC087893.2, AC016252.1, OST4, WSB1, LTA4H, RNFT1, RNVU1-14, AL445123.1, CCDC85A, USB1, DCTN4, PEX12, HLCS-AS1, TGFBR2, ENSG00000257135, TCEA2,
DCTN2, CYP3A5, GRK4, EGFL6, AC023762.1, PATZ1, PPIF, DACT3, MT1A, SLC60A2-DT, LRRFIP1, DDAH2, SEC63, ENSG00000247324, MCFD2, CCZ1P1, ASTN1, MAGEF1, LCEP1, ENSG00000253266, ZNF764, TMED7, PINX1, REX1BD, AC091564.6,
LOC100419318, MYO5A, ZBTB11, DYSF, TNKS2-DT, STC2, ZNF277, BTBD7, RN7SKP114, AKR1B15, NCF2, PDE3B, MYO5C, DPP9-AS1, DUS1L, DGUOK, RNA5SP146, KIF27, PPIH, LOC107985535, ACP6, CYP26A1, TTC39C-AS1, IGFL2-AS1, ZNF551,
SLC27A2, LINC02200, SEMA3E, GEMIN4, MNS1, DRC12, VPS45, INTS6, ENSG00000259424, AC093503.1, CYRIB, ZFP36, AL450992.1, LARP4, CGN, GFY, TRIM65, ZNF165, LINC02280, ENSG00000267693, ENSG00000213530, ENSG00000218300, AC087289.2, HMGB3P14, ZBTB44-DT,
ANKHD1-EIF4EBP3, ENSG00000251614, ENSG00000267097, SRP54, CASP3, ENSG00000258856, TMEM208, GUSBP2, HS1BP3, FAM131B-AS2, CYTIP, EHMT2, ZFP91, HLTF-AS1, ZNF174, EPIST, TEX53, NME6, H4C4, RNU6-497P, BTD, ENSG00000203435, LOC100421513, KHDRBS3, YARS1,
FOXN3, PIEZO1, GFI1B, SENP8, FBXO21, COQ8B, VPS26A, RNU6-921P, RRM2, VIL1, ZNF319, AL512625.2, PSMC3, BOLA3, NAMPT-AS1, NRTN, CCDC3, ZNF45, ENOSF1, SPACA6, SMPD4, SPAG8, CHD6, SH3RF1, ELP3,
GLRX2, PHF5A, LYRM9, LSM14B, BBS4, ENSG00000213160, DCK, AL359094.2, TOMM5, PRELID2, TRIM47, TERC, DBF4, ENSG00000255073, ZNF57, HPS6, MIR4674, SH3GLB2, PFKFB3, GLG1, LOC102723305, ITPR3, RNU7-140P, RTL8B, ENSG00000279601,
GOT2, ENSG00000248977, GASK1B-AS1, PARP4, SECTM1, SHB, NBPF1, CPNE7, MORC4, MIR7-3, ATAD2B, LINC03143, ZNF283, PDPR2P, HCFC1R1, ENSG00000254190, ARHGEF38, ISY1-RAB43, TMEM243, ANAPC10, INPP5J, LIN52, RN7SL541P, PRKD2, PEMT,
ENSG00000280316, AXL, TSLIG1, MGAT4B, CCDC141, MYG1, NME1, GPAM, PRAM1, PIPOX, MMP3, CCNO-DT, MUL1, ENSG00000258638, AC125494.1, DERL3, ACADVL, ZCCHC9, SPECC1, ZBED4, GLS, RAD50, AC087749.2, PGF, AMPH,
RPL7P43, TMOD1, MPDU1-AS1, PLCB4, AC016876.3, CRYGS, NFE2, OPRM1, AC012317.1, THBS3-AS1, ARRB1, SEL1L2, RNU6-180P, AC007663.3, LRRC47, ARHGEF39, ATG16L2, LOC101927608, TANC2, AC006150.1, CLCN3, FCRL4, WEE2-AS1, GNB1L, CEP162,
ZDHHC4, CCDC34, NCOA5, RPS6KA2, SHPRH, AC087521.3, ADAMTSL4, ENSG00000259661, PSMA4, FOCAD-AS1, LGALS8-AS1, ENSG00000231909, RNU6-218P, NFE2L1-DT, OPTN, RPL21P66, ENSG00000276116, SLC67A1, MT-CYB, SEMA6A, CNNM2, ATP6AP1, AC098850.2, ETFA, ENSG00000215464,
RDH11, TCAM1P, AL583722.2, LINC02875, ZNF416, RASSF4, PRR5L, ENSG00000258655, ESPL1, SERINC4, RBBP5, ENSG00000225183, IFITM10, HNRNPM, SNORA48, TRAPPC5, RNU2-22P, AC134682.1, ENSG00000249627, MYL5, DISP2, RPL18A, RAB26, AL109945.1, ABCF2,
OLFML3, TXNDC9, ENSG00000279393, CEP295, NOP16, RUSC1, FALEC, ERI3, EFCAB14, ARL2-SNX15, RPS2P30, ZMYM6, ENSG00000268750, ENSG00000283189, AC040914.1, ZC3H7A, MED11, LOC105371430, TRAPPC13, ARID4A, EOLA2-DT, SLCO3A1, DCAF17, SENP6, DLG5,
EXOSC3, RN7SL784P, NUTM1, TMCC3, EDEM3, LNC-LBCS, ERVE-5, GTPBP4, RNU7-121P, ENSG00000197099, DNAJB8, SKAP2, GRK3-AS1, ETF1, WWTR1, UNKL-AS1, RPL29, RNU11, AL603839.1, CNOT7, CCDC73, LDB1, MACF1, AL049836.2, TMC8,
AC008440.3, FOXK1, TGFBR3L, ENSG00000152926, LITAF, HOXB-AS1, PLEKHA8P1, OR52D1, CASTOR3P, ENSG00000258982, AL590666.3, PRSS16, CEBPA, AL020997.2, PPFIA2-AS2, AC133106.1, EPB41L2, SEM1, DYNC1I2, HPCAL1, PCCA, LINC01089, SLCO4C1, TNS2, AC012555.2,
MYO7A, AL691432.2, TSSK3, IFNGR1, COQ5, POLR1A, MYO1B, PRKG2, SNORD48, DEGS1, FAM220A, RGS22, NXT1, AC008731.1, ATP9B, RTEL1-TNFRSF6B, DST, NHEJ1, TMEM219, DNAH2, KRTCAP2, ENSG00000223745, ENSG00000279444, ZNHIT1, BMPR1A,
RAP2B, KRT8P22, IQGAP2, SNAP47, AL160153.1, EMC8, AEBP2, LDAF1, SNTG2, PFDN2, UQCC2, GRIK1-AS3, ANKRD17-DT, DOCK9, ZSCAN29, TLK1, MIR4479, AGAP2-AS1, FGD6, GALNT3, RSRC1, YPEL2, EIF2AK4, PPIL4, ENSG00000270562,
BCL7B, AP003476.1, LOC124904756, DGAT2-DT, OTX1, LOC105378044, ACSBG1, CYP24A1, MIR4733, SEC61B, IFTAP, KCNC3, LOC105372710, SACK1A, C15orf32, ENSG00000239519, ARF5, PDP2, ANXA2, MRPL16, AC007834.1, ARIH1, MXRA7, EIF3D, GID8,
LOC124901405, KBTBD7, CLCC1, RNASE4, NR4A2, VPS9D1, NIPBL, CASC11, HOXB5, CDIP1, AGBL1, ENSG00000279753, ST7-OT4, CHCHD7, ABCC8, ENSG00000249743, IDH3G, DYNLL2, RPS26P49, TIGD4, SLC51B, ENSG00000256825, MIR4708, ENSG00000238058, BSG,
IGDCC3, DNAL1, AC087741.1, ARHGEF3, OXNAD1, ARPIN-AP3S2, SDAD1P3, GRHPR, NUB1, DET1, PJA2, TAT-AS1, DLL1, AC023632.6, AC005828.4, ARHGAP40, OR6C76, AC025283.2, LOC100996437, ABCA4, RIPOR3, HNRNPAB, CYBC1, ZNF783, AC131934.1,
RUSC2, CDRT15P3, NOS2P4, UBA7, PSMB8, GOLT1B, SNORA14B, FAAH, ADPRHL1, RNU7-3P, ENSG00000276388, ALAD, H4C8, ENSG00000258325, AC051619.8, ELANE, SELENOOLP, LRR1, PDPN, KBTBD8, LILRB4, RMDN3, POLG2, CTH, ING5,
ARHGAP12, IFNG-AS1, CNPY4, HSPA2-AS1, RAD18, MLEC, CLSTN3, SNAP25-AS1, ENSG00000258704, RBM34, DACT3-AS1, ENSG00000229939, TTC3, FPR1, EME1, ARHGAP19, LINC01409, UBAP2L, ZC3H18, AC005779.2, MIR4530, CTDSP2, FMR1, SAR1A, SNAI1,
LPAL2, SMARCAD1-DT, LMF1, HERC3, AL121790.1, BUB3, WDR45B, KDM1A, MAP3K7CL, PDHX, PLEKHG5, UTP18, POLRMT, LINC01354, BLVRB, ENSG00000261832, ZNF282, ZNF596, ENSG00000234678, ZDHHC19, NEDD8, CC2D1B, MAP3K8, NSG2, ZNF622,
CMTM7, APOBEC3F, NOL4L, B2M, DNER, HDAC3, TBC1D17, PAN3, FBXL8, DHRS1, TRAK1, NDUFB5, RPL38, WDR7, AC117394.2, DSN1, LOC124903670, ZFP1, RMRPP5, AC010319.5, JAG2, PLA2G4C, RPL31P43, KIF15, PKMYT1,
MYH11, DPAGT1, SLC25A23, ZNF547, RALB, RARS1, H1-9P, QTMAN, NDC80, SHC1, ENSG00000231956, ENSG00000240790, DNAJB13, DEAF1, C8G, PHGDH, FERRY3, ENSG00000237753, AL583852.1, AL161757.2, ATXN1L, GUSBP11, ATXN2, ENSG00000272617, SLCO2B1,
DDC, PRCC, ELMOD3, SMARCC2, HEMK2, ABHD6, FRAT2, ENSG00000253429, ENSG00000231920, ENSG00000279865, DNLZ, RAP2C-AS1, AC005013.1, HIF1A, ARL8B, PPP1R12A-AS1, NMNAT1, BHLHA15, ATP5F1E, AL391422.2, RPL36A-HNRNPH2, TMSB4XP3, NR2F2-AS1, ZHX2, SEZ6L2,
USP14, LHX2, RHCE, PUS7L, ENSG00000235945, LOC101927702, NDUFV2, RPL32, HDGF, SUCLA2, PRAME-AS, POFUT2, ZDHHC7, LOC105274304, ENSG00000253390, AC134772.1, AJAP1, IPO8, MIR34C, EARS2, JPX, MIR1302-3, TNIP2, RN7SL743P, LINC01562,
VRK1, LOC124900179, BST2, ENSG00000254067, TCTN3, RNU6-1252P, ACAN, POLA1, DNAJC27-AS1, RIC3, UBE2I, IRF2BP1, GUCY2C, FGFR1, LHFPL4, ROBO1, DYNLRB1, OR5H7P, MAP3K1, CARHSP1, PGLS-DT, RCAN2, QARS1, OGFOD2, TMOD2,
ZIC4, MAPKAPK5, MIR5093, HAUS4, HTD2, QPCT, ARPC1A, AL162595.2, ROMO1, ATP6V1G2-DDX39B, ELAVL2, PSMD3, CAPZA1, CAPN10, RPL12P26, LOC93429, ENSG00000228453, STAP2, AC092119.3, ELOCP24, PLAG1, MIR548E, ENO2, VPS13D, ZNF800,
GAS5, RNU1-108P, ENSG00000273341, TBC1D2, CEP170B, MAP3K9, ATP5MC1, STRN4, LOC101928525, NACA4P, LINC01847, CXXC4, GOSR2, MOB1B, ENSG00000279565, P2RY14, IL6R, RALY, ENTPD7, RBBP7, AC006504.1, LAPTM4A, CASK, PRANCR, AC108134.2,
NXPE3, DDB1, CENPS, SUMO1, AL138895.1, BRD3OS, SPOP, LTBP1, AC244453.2, FBXL14, RNU6-728P, SKIC8, AC027031.1, CNTD1, AMH, C11orf68, LOC100129527, RAB6A, MKI67, ENSG00000270711, WASHC4, ATM, DNAJC10, DUSP14, ZMAT2,
RNU6-7, TRAV6, DOHH, MUS81, SNORD38D, CCDC93, HAUS2, LEPR, COPS5, ELAC2, BTBD1, ZNF185, COL2A1, C19orf44, SHQ1, NOS3, ENSG00000229918, SF3B4, EEA1, SEL1L3, SENP3, MEX3C, PPARD, ANKH, STX18,
RPP25L, Z98752.4, DDX47, VHL, WAS, ENSG00000258718, TRIM44, LINC00664, RINT1, LINC00901, IL17RA, ENSG00000257296, PPA1, TRIP11, ACTL8, BIRC6, PRO1804, IPO9-AS1, AC126121.2, MIIP, GJC3, ZFAND2A, FADS2, RPS3AP25, ENSG00000279637,
ZNF579, COXFA4, ENSG00000270761, TMEM127, ENSG00000254638, MIR211, TRAFD1, GLT8D2, ENSG00000262728, AFG2B, NRL, GGCX, DOCK8, LHX2-AS1, IRF2BP2, ENSG00000259354, AC107909.1, MEF2C, BRD9, ATP6V0CP3, GPR79P, PROKR1, ZDHHC24, SNW1, MPG,
AC126773.6, PPM1M, STPG2, ST20, METAP2, AC110285.5, VCPIP1, RPS27AP9, HS6ST1, OSBPL5, KRT19, ENSG00000237525, DGKA, PDE4C, EOLA1-DT, SPECC1-DT, OXA1L-DT, ZNF593, MIPOL1, AC011498.1, ENSG00000227702, EPM2AIP1, GTF2IP12, FBRS, TM4SF19-AS1,
SEZ6, ZNF195, AC068724.1, C6orf120, DNAJA4, NUF2, GMPS, ARHGEF2-AS2, ITGAV, LOC112268270, SUSD6, CPXM1, ENSG00000260714, PPP1R1C, LOC105371062, ZNF780B, CYB5R4, DIRAS2, SNRNP25, RN7SL65P, ENSG00000259562, LINC01227, PRKAA1, IFNAR1, C2orf15,
GSAP, ARHGEF2, MIR5696, STRN, LY6E, EMC4, WASF1, RN7SL173P, MSANTD4, MPLKIP, EIF5B, AC008686.1, MIOS, PRKCD, IPO7, DOLPP1, RNFT1-DT, CCDC144A, LINC01888, BICRA, DUSP4, U47924.2, CIBAR1, ENSG00000280276, AK7,
GEMIN8, HNRNPU, CCR3, EPHB6, ZSWIM8, MTFP1, XDH, MLH3, KIAA0586, EIF2B5, SLC9A1, ENSG00000241411, MBOAT7, NFKBIB, ARX, GRB14, ENSG00000255835, SPTB, UBE2J2, GPD1L, KLHL3, CMYA5, FIP1L1, ZC3H12D, PLD3,
NADK, RNF7, PECAM1, ZNF668, HCN1, USP22, ARHGEF1, ESYT2, AC025465.2, CHMP3, KREMEN1, NRBF2, NRSN2, ZSWIM7, RPS10P21, HRC, ACTG1P19, APEH, MRPL41, USP46-DT, RASEF, TMEM50B, ENSG00000258870, MYO1D, HPCA,
GABPB1, LINC01559, DCAF11, AC015631.1, ENSG00000253964, KCNS2, LOC105372480, SPATA7, TBC1D32, GPATCH1, AP002340.1, SSUH2, PLK3, UXS1, AC022929.2, JMJD1C, C12orf60, HDHD5-AS1, KLF3, GLI1, UBAC2-AS1, SNTA1, SLC26A7, PAWR, GAB1,
CASS4, AC145207.2, ZNF341-AS1, TESC, FIZ1, HAP1, ENSG00000232445, SLEAR, LOC389602, DFFA, TMEM44, RNU6-1161P, AC116025.2, BLOC1S5-TXNDC5, AQP4, MIR4740, PAF1, RPTOR, ENSG00000228288, APOBEC3C, ATP6V0D1-DT, ZNF207, NFAT5, CAPN8, RN7SL429P,
PAH, EEPD1, ENSG00000279063, TSPYL5, PHACTR4, LOC102723878, CDON, AC110769.2, CALCOCO2, ENSG00000217495, ANAPC4, DDIT4-AS1, TRPC4AP, CHP1, PLA2G4B, LINC02532, MYL12-AS1, INO80B, NEK7, UMPS, C20orf144, AL732314.6, TRDMT1, DIO3, MDP1,
MAP2K7, KIFC1, MAPK6, ZNF410, AC096721.1, FMC1-LUC7L2, FASTKD5, EPHX2, TSPAN9, MIR765, RPS27P5, DENND2B, AHI1, GNL2, HYKK, RWDD3, RPL36AP34, CLN8, AC148476.1, CYB561, TRAPPC2, AKR1C3, IL11RA, ENSG00000280359, PGLYRP2,
SRFBP1, TRPV2, ENSG00000235635, ARFGEF2, PDZPH1P, MARCHF6-DT, AC012615.1, ENSG00000233975, TCF20, AC118755.2, AC073316.1, RALGAPA2, TSPAN12, AC073333.1, IRF2BPL, SNORD54, RRBP1, C2orf76, FAM43A, NR1D1, TMPRSS13, AC074286.1, TMCO6, SNX1, ENSG00000237655,
SF1, GIPC1, PLXNB3, PDXDC1, CYFIP1, SPCS1, MAK16, PCBD1, NUP188, ARMC8, RAP2C, H2AZ2-DT, UBLCP1, MGST3, AP003068.3, CCT2, NOP9, ENSG00000252787, ADGRV1, EXTL3-AS1, ENSG00000229036, KANSL1-AS1, CBR3-AS1, RF02164, CDK14,
CRYBA4, PYROXD2, EN1, GBP2, TTLL1, ENSG00000255639, ANKFN1, MAX, PNPLA8, RPL5, ASCC3, ENSG00000204860, MTA3, SOCS2, ENSG00000251325, TXNL4A, MIR153-1, BAHCC1, KTN1, AL691403.2, LRRC41, ENSG00000280537, PSMG3-AS1, C1orf74, NCALD,
ADRM1, JOSD1, FABP5P5, FBXL19-AS1, NUCKS1, TTLL3, C11orf58, PAPLN, COPG2, AFAP1, METTL25, CENPU, VAMP3, RBM20, MIR7161, BRWD3, MTRFR, RNF223, DGKH, SVOP, MLST8, RNU6-1327P, DYNC2I2, UBOX5, RPP38,
PEX5, NBPF17P, PCTP, LINC01554, ENSG00000237139, ZIC1, SHLD3, ZNF525, ENSG00000267477, PPT1, LIG3, ITLN2, MTCYBP8, CHAF1A, BCLAF1, ENSG00000260235, GSE1, CTNNA1-AS1, LRRC28, CNOT11, SMG1P3, GINS1, COL4A2-AS1, ARID1B, ECI2-DT,
ARHGEF11, CLIP2, ZNF34, OTULIN, ATP5PF, SENP7, MICU1, CDCA8, RPL15, MAFA, ENSG00000226580, KRT1, HTR7, FSTL4, LOC124902629, RNF182, TRPC5OS, CSRP3, MYLK, SHISA2, ALG3, PRUNE1, TMEM54, PANK3, CSTF2T,
MIR5684, CIRSR, CHUK, NDUFS6P1, LINC00466, GCK, TMEM179, WASHC5, ERC1, AC018814.1, GARS1, B4GAT1-DT, CYB5D1, MMS19, DLGAP1-AS6, WBP2, FXYD6-AS1, ORC4, KLC1, MORF4L1, ENSG00000255050, SELENON, GAS1RR, MCTP1, MIR212,
TYW1B, CHTOP, EIF2AK3-DT, MFSD11, GRINA, LMO4, MARVELD3, TMEM143, CDR2-DT, AC079174.1, RNA5SP293, SLC35E1, TUBG2, ENSG00000236420, TMPRSS4, DCBLD2, SNORA77, SPSB1, CRPPA, C1orf21, AHSA1, CHMP7, ENSG00000223635, HSD17B14, BTBD9,
TMEM87A, ENSG00000272523, PPP1R16B, UCKL1, RSPO2, AC136475.8, PCGF3, ADAM22, FZD1, GCHFR, MED20, GSTM3, BICRAL, RPL37A, ADGRL2, SYCP2, DTYMK, PEX11B, IFT46, ATP6V0E1, DEDD, ETNK1-DT, PTPRZ1, PPIB, PPP1R35,
KIF1C, HM13, CWF19L2, POLK, RNU6-1060P, CHADL, GDAP1, NQO1, LOC124900265, VWA2, ENSG00000250563, ENSG00000250644, GPHN, PSMC4, ENSG00000220585, CNPPD1, NR1H4, RSU1, AC034102.6, ANKRD26, GTPBP3, GABBR1, LRRC8B, ENSG00000280987, AL450468.2,
AC098934.4, CCDC86-AS1, USP6NL-AS1, SUGT1P4-STRA6LP-CCDC180, TCEAL3, PEX16, AC009097.4, LRRC51, NRXN3, AKAP13, CDK5R2, ENSG00000267334, QRSL1, CCDC107, SNU13, AL445490.1, U2AF1L4, AC104506.1, CYP1B1-AS1, ATG4C, SLC39A8, GPATCH2, E2F4, MFF, MTCO2P20,
MIR3178, LOC100506235, ERGIC2, ENSG00000248375, ZNF695, ENSG00000267506, GALNT8, EIF2AK1, ENSG00000159216, ENSG00000248571, SEMA7A, RASD1, DNAAF4, MTMR12, SNHG16, RN7SL832P, RGS10, TMEM184A, RN7SKP256, SP3, LINC02930, AC010504.1, TMEM170B, NDOR1, INTS13,
LINC01762, HDDC3, TMEM250, SNHG11, CCT3, AP000944.1, ENSG00000277108, FIBCD1, ROCK2, FZD2, PITPNA-AS1, SNORA21, ISG20, MRNIP, WDFY3-AS2, CSNK1G2, ENSG00000224988, TOMM34, BICDL1, MIEF2, N4BP2L2, ADGRD2, PIGR, ZNF461, ENSG00000170919,
STK4-DT, GLRX5P3, RABGGTB, SERTAD2, SNX5, LINC01925, RPF1, RGS3, IL9R, HGH1, GTF3C3, LINC01247, NYAP1, ENSG00000273674, ENSG00000223734, GUCD1, AC006449.1, ENSG00000269590, DDX23, LRG1, BAP1, TRAJ37, PRDX1, GANAB, MRPL48,
HCFC2, AC005280.1, CFAP47, MAGEB2, MTFR1L, ECPAS, MYO1C, KAT7, RNU6-861P, DHX8, CBX5, RNF34, ENSG00000271002, HCG18, WSCD2, NKTR, COG1, FGF12, EBAG9, RAB3C, PUM2, BBC3, NAGPA-AS1, PLEKHA3, AL359397.2,
VIM-AS1, PPP2R3C, PAK1, ASB9, NOG, WDR13, ENSG00000263370, CCDC71, PCNP, TESMIN, C22orf23, ATP5ME, EXOC3L1, PTEN, SFT2D1, CPA3, HMGB4, ENSG00000262879, LINC01680, PMS1, LLPH-DT, NBR1, SEC24C, EP400, SCAP,
NOB1, SAMTOR, TRBV5-3, LRRC45, ENSG00000268858, TBC1D31, MLANA, LOC100287840, EGFLAM-AS5, ENSG00000244009, TMEM14A, AUH, NOSTRIN, HIF1A-AS3, ACAP3, CPEB3, AC090527.3, SEPTIN9, GATA6-AS1, KCNMB4, AKAP9, ENSG00000272619, BAG5, ZNF219, LBP,
ATF7, ESCO1, MTND3P4, PTGES3, WDR41, LINC02777, TRIM45, EFCAB5, BLOC1S1, NRG1, COX20, DNAH10, SLC27A4, GDPD5, ENSG00000232983, RNU6-8, RCCD1, GP6, STX18-AS1, KIN, SLC38A5, DDX17, LACTB2-AS1, ENSG00000267699, AL390961.1,
ENSG00000206832, B3GNT8, BAIAP3, SYTL3, RWDD3-DT, PGK1, CHST15, MORF4L2, CYREN, PIP4K2A, ENSG00000258957, CLUHP3, DENND6A, MTMR3, SEPTIN8, LOX, RGS16, SLC9B1, EMX1, TC2N, RNASE1, ARL6IP1, ACTR2, LINC02487, GASK1B,
AC105265.4, RAB5IF, LINC02615, TCF19, ZNF722, TPPP, TAF2, COMMD3, ENSG00000260430, DPH3, PSIP1, ENSG00000281635, AC022784.3, PRCP, RNU6-415P, BTRC, TM9SF4, ENSG00000133808, SELENOT, ZBTB35, ADAM12, ENSG00000214369, NPNT, RAB12, SP8,
DRC7, MAB21L3, EPS15-AS1, AC020917.2, TGFB1, ARL2, SPTSSB, DNAI3, ACER3, FAM174B, ENSG00000266997, MUC4, DDX49, TBC1D22A, CHODL, CNTROB, AC118553.1, RPS6KB2, ENSG00000186448, SRSF2, SPATA24, AL355001.2, EEF1A1P4, ENSG00000226977, MRS2,
LRRC23, ENSG00000218350, ITM2C, NUP85, RIPK2, PALS1, COX10-DT, ZFPL1, LOC100507562, STAG1-DT, FAM193A, SYT8, INTS12, NLRC5, STX17, ENSG00000274647, CBX7, GPC4, RETREG2, SUPT16H, ELOB, CSHL1, C6orf136, RNU6-240P, LOC124903852,
CCNB2, TXNDC16, NFIX, ADPRM, SRRT, ERN1, ETV1, P3H2-AS1, RABGAP1L, AC008572.1, USP33, NEDD4, CORO1B, LOC100287148, CARM1, UIMC1, SYNPO2, ENSG00000228175, MCRIP2, ZNF689, AGO3, FAM110C, ARMC3, GPAT3, TPD52L2,
RNF31, AC016586.1, ROBO3, AGPAT2, LINGO1-AS2, NDUFV1-DT, ENSG00000277427, SGK1, LOC105372430, CD58, TRAPPC3, EEF1G, ENSG00000231137, LOC101929270, AC040174.1, ENSG00000259709, SLC16A13, AC073050.1, DENND2D, ARID5B, APBA3, TAB3, TMEM267, ENSG00000273398, C1orf146,
MIR4258, AL009181.1, STYK1, NPC2, EPIC1, ARHGAP19-SLIT1, KRTAP2-4, HS2ST1, C1orf53, HAVCR2, AC148477.4, CASP8, MAPK11, ENSG00000259577, WDHD1, RHPN2, VPS35, RPS28P2, VSIG10L, MRPL44, ZNF266, LXN, B4GALT2, AP000936.1, ENSG00000237585,
ENSG00000262048, AC020611.2, VAMP7, BUB1B, PNCK, KIR3DL1, CAGE1, AC010641.1, STAM, TDRD9, ENSG00000154874, SNRPC, TMX1, SHF, RBM19, ANKRD16, CDCP2, HPS5, SLC39A14, GPR161, FGF9, MRM1, CD63-AS1, ZSCAN2, ENSG00000260661,
CFAP52, H3C4, NMUR1, BZW1, TMPRSS11F, NANP, RN7SKP76, MOSPD3, TMEM8B, DOCK4, AL358335.2, LOC107985645, ENSG00000249262, C1orf220, CABIN1, ERMP1, EMC2, RPSAP71, CORIN, CTSA, POLR1G, DYNC2H1, CHRNA10, FKBP2, ORMDL3,
HID1, ENSG00000251235, BRINP3-DT, CCNC, ENSG00000226965, SLC44A3-AS1, CLPP, SNX8, FAM222B, MIR22HG, SETX, WDR36, PRKCI, MYRF, RNASEH1, RNU6-1105P, TAF8, TOMM6, OSBPL8, PARP10, ENSG00000262560, CAMLG, ATP8B1, METTL21A, NOS2,
CD9, CAMKK1, TTC39A, AC100778.1, CREB3, CCSER2, SMG5, ENSG00000239523, ENSG00000260984, PRC1, ENSG00000278745, MCM8, HEMGN, GLCCI1, RAD51B, TACR1-AS1, ATL2, AL645939.4, ENSG00000272762, ENSG00000260340, DIDO1, ENSG00000253720, ADIPOR2, UBE2D1, DUSP9,
PMP22, ZFP36L2, RPL31, SLC2A8, RBM44, TIMM44, AC051619.7, ECRG4, PRKCH, ENSG00000229399, CPB2-AS1, FAM222A, NUP155, ENSG00000260274, AC113418.1, ENSG00000272663, Z83843.1, DOLK, PRKAR2A-AS1, HMGXB3, MIR4734, ENSG00000169093, LOC100421465, NIPSNAP2, TAGLN2,
FAM228B, AF131216.4, TRIM11, ENSG00000260498, RFPL3S, ENSG00000264920, GPM6A-AS1, DYNC1LI2, AL627171.1, ZPR1, TNS2-AS1, AL034428.1, ASCC2, RNF113A, AGRN, ENSG00000228551, ANKRD39, CCDC71L, NMNAT3, AL133467.2, GLRA1, RN7SL382P, GCLC, HOXB3, AL138966.2,
ACTA2, CPB1, ZNF146, SEPTIN4, AC006487.2, SAXO1, ENSG00000226944, RGS20, GEMIN2, TRPV1, ZNF526, RAD23A, MPST, ZNF542P, CDKL4, AC100797.1, LOC124904767, VARS1, MAPRE3, CNTN4, DEMA1, IFT27, CCDC60, MIR7111, LRIG3-DT,
DNAJC9-AS1, ENSG00000230400, RNA5SP151, LSS, CLN3, TUBB4B, ENSG00000250761, CCDC159, ENSG00000275386, KDSR, AL355112.1, AL033384.1, TTL, ZGLP1, C1QTNF6, PCYT1A, PSMA8, CCDC121, NFKBIL1, MARCHF10-DT, DDX60, LOC107984643, SCAND1, YPEL3-DT, CAMSAP1,
HDHD2, CDH10, RSBN1, CYB5D2, PIK3R5, SPMIP4, PSMG1, LOC124901051, MIDEAS-AS1, PAGR1, AL023806.1, EPAS1, PLSCR1, GPHA2, TUBA1B, MIR4520-2, UTP15, UBE2D4, MTHFD1L, ABRAXAS1, IDH1-AS1, FGGY, LIPT2, ERLIN1, OR13F1,
WASF3, LYAR, ALCAM, MIR548AP, TRMT5, RBMS2, OPA3, KRIT1, RPL23AP79, ENSG00000274949, LINC02522, AC104794.2, CWC27, SYNDIG1L, CTU1, ENSG00000256098, ENSG00000231471, KCTD11, PRPF39, IPCEF1, NUP93, PWP1, STMP1, ENSG00000206417, TPRA1,
DCTN6, BLOC1S2, RN7SL517P, PUS7, ENSG00000226435, WNT2B, HECW2-AS1, ENSG00000274760, GRAMD1C, C6orf89, AC092068.1, CDC25C, ARPP19, ENSG00000235189, MOB4, HS3ST5, AC005034.5, GCC1, B3GNT6, ELMOD1, LINC02746, OCIAD1, COX7B, NAA20, FLJ46284,
CMKLR2, CMTR1, AMPD2, WDR4, STK32C, LINC02870, NOC4L, OTOA, ZNF281, PPP2R1A, ENSG00000237637, AC025871.2, HMGCS1, TMC1, E2F6, ENSG00000258404, RILP, PLEK, AP000474.1, AMACR, ASF1A, MAP3K2-DT, AC114489.1, RPS6KA1, ELF2,
CENPB, CMC1, ENSG00000267751, EFCAB10, AL121820.2, AC244090.3, IL17F, ENSG00000276805, TIAL1P1, SUGT1, TECR, AL160411.1, PTPRC, DICER1-AS1, AIFM1, MZT2B, SLC66A1, ENSG00000224322, TRGV7, KIFAP3, GNL3, ENSG00000224187, NOL7, PRKRIP1, AC010997.5,
PRKG2-AS1, SPSB3, ECE1, TRAV5, GRPR, CIAPIN1, MALSU1, PPARA, TRAPPC6A, PET100, UFSP1, RAD23B, SQLE, SLC25A4, MTMR9-AS1, MRTFA, NBEAL1, ENSG00000243388, ENSG00000214223, PTPRU, GABPB2, GRM8, CHTF8, MTND1P15, POU5F1B,
PRIMPOL, RPL37A-DT, SNIP1, LOC124904671, SEPTIN11, PYGO1, TNFRSF14, MIR590, API5, MIR4729, URGCP, GUF1, SNORD26, ENSG00000225118, HSD17B11, ZNF443, PHF7, SLC38A9, SECISBP2L, NDUFB3, DQX1, ZNF816-ZNF321P, MYO9A, MCEE, ZSCAN12,
AC083864.1, CDC14A, ZNF180, PDE8A, PPA2, LMBR1, CTDP1, FXYD7, GPNMB, GPR19, AL157392.3, ENSG00000251452, FLOT1, UBR5, BCL3, SIAH2, RASL10B, ENSG00000231100, BAZ2B, CNNM4, LAMA1, TACC2, PSMC3IP, SAFB2, SLK
